GO term: lipid transfer activity
Species: Arabidopsis thaliana
Database: Gene Ontology annotations
Description: Removes a lipid from a membrane or a monolayer lipid particle, transports it through the aqueous phase while protected in a hydrophobic pocket, and brings it to an acceptor membrane or lipid particle. This results in intermembrane transfer of lipids.
Identifier: GO:0120013
Synonyms: intermembrane lipid transfer activity
Parent terms: is a transporter activity; is a lipid carrier activity
Child terms with annotated genes: phosphatidylinositol transfer activity (19); phospholipid transfer activity (10); sphingolipid transfer activity (7)
Aspect: molecular function
Evidence codes: IEA electronic annotation

Genes annotated directly: enables, IEA (5):
- ACD11 (Glycolipid transfer protein (GLTP) family protein)
- AT4G39670 (Glycolipid transfer protein (GLTP) family protein)
- GLTP1 (glycolipid transfer protein 1)
- GLTP2 (glycolipid transfer protein 2)
- GLTP3 (Glycolipid transfer protein (GLTP) family protein)

Further genes annotated to more specific terms (26):
- ABCI13 (non-intrinsic ABC protein 11)
- AT1G19650 (Sec14p-like phosphatidylinositol transfer family protein)
- AT1G22180 (Sec14p-like phosphatidylinositol transfer family protein)
- AT1G55690 (Sec14p-like phosphatidylinositol transfer family protein)
- AT1G75170 (Sec14p-like phosphatidylinositol transfer family protein)
- AT1G75370 (Sec14p-like phosphatidylinositol transfer family protein)
- AT2G16380 (Sec14p-like phosphatidylinositol transfer family protein)
- AT2G18180 (Sec14p-like phosphatidylinositol transfer family protein)
- AT2G21520 (Sec14p-like phosphatidylinositol transfer family protein)
- AT3G24840 (Sec14p-like phosphatidylinositol transfer family protein)
- AT3G50380 (vacuolar protein sorting-associated protein, putative (DUF1162))
- AT4G08690 (Sec14p-like phosphatidylinositol transfer family protein)
- AT4G17140 (pleckstrin homology (PH) domain-containing protein)
- AT4G36640 (Sec14p-like phosphatidylinositol transfer family protein)
- AT4G39170 (Sec14p-like phosphatidylinositol transfer family protein)
- AT5G05710 (Pleckstrin homology (PH) domain superfamily protein)
- AT5G13070 (MSF1-like family protein)
- AT5G24740 (vacuolar protein sorting-associated protein, putative (DUF1162))
- AT5G47510 (Sec14p-like phosphatidylinositol transfer family protein)
- AT5G56160 (Sec14p-like phosphatidylinositol transfer family protein)
- AT5G63060 (Sec14p-like phosphatidylinositol transfer family protein)
- COW1 (Sec14p-like phosphatidylinositol transfer family protein)
- PH1 (pleckstrin homologue 1)
- SEC14 (Sec14p-like phosphatidylinositol transfer family protein)
- SFH12 (SEC14-like 12)
- SFH3 (SEC14-like 3)
